LIMK1 human kinase ARCHS4 coexpression
Homo sapiens, Enrichr library ARCHS4 Kinases Coexp

Set type: genes whose expression correlates most with the named gene across public RNA-seq samples
Resource: http://amp.pharm.mssm.edu/archs4

Genes (299):
TM4SF19, SLC49A3, MEGF8, PLEKHM2, GDI1, NIBAN2, ITPK1, CPLX1, SLC4A2, LRFN4, TRPM2, SBF1, CIC, CLSTN1, DNM1, TSPAN4, PI4K2A, NACC1, NLGN2, GRIN1, CYFIP1, AP1S1, CTSB, DNAJC5, ITGB2,
LLGL1, ABCD1, KCNJ5-AS1, ATP13A2, SH3PXD2B, PKD1, HPCAL1, FBXL19, KIFC2, SBNO2, PPP1R9B, SPINDOC, DCSTAMP, NINJ1, C5AR1, MAPK8IP3, LHFPL2, SLC26A11, GIT1, PPP1R18, NCS1, PPP1R3F, YKT6, EMILIN2, SLAMF8,
ZYX, ABR, TOLLIP, BRSK1, CAPG, MAP2K2, RAB5C, SH3BP5L, DLGAP4, GRINA, ARHGEF11, EPN1, FHOD1, ENG, CENPB, PLXNA1, CHMP4B, TIMP2, KLC2, MSR1, TOR4A, PIP5K1C, PDZD4, GAA, CBARP,
RAPGEF1, CD163, CLCN7, PTPA, NCOR2, MGAT1, PTPN23, SLC15A3, MMP14, STAB1, MGAT5B, RAB35, AKT1, PITPNM1, LMTK3, MAP7D1, ARHGAP31, KLF16, NPL, ATXN7L3, GPR68, ZNF316, TGFBI, MINK1, SRC,
CALM3, WBP2, FURIN, KCNK13, CARM1, NELFB, AGAP3, PHC2, UBTD1, KCTD17, VAC14, EVI5L, GRN, CD276, TRAF7, FPR3, STMN3, MLLT1, NCDN, PLEKHO2, CD151, SNX8, PPP1R12C, PACSIN1, CTB-50L17.10,
PSAP, TMEM51, TMEM127, CTSZ, LZTS2, SPHK1, MSC, RIMS3, YWHAG, AP2M1, FUCA1, CNTNAP1, PKM, ADGRB2, DGKZ, GPNMB, TAOK2, LILRB4, SLC16A3, CHST11, DAGLA, GM2A, SLC37A2, ACAP3, LGMN,
CD68, FLNA, ARHGDIA, SIRPA, BRI3, IFI30, ARFGAP1, SDF4, CEBPB, ARF3, ZNF385A, PILRA, KCNAB2, LIPA, PLBD2, C1QC, AP2A2, ATN1, MAP1S, TMEM132A, PNPLA6, PKN1, CCR1, MMP9, RAB7B,
NRP2, FSCN1, GNB2, PRRC2A, OGFR, RIPOR1, DIRAS1, MGRN1, CTSL, TRAF3, GAS7, FAM219A, SIGLEC9, CMKLR1, CD81, GNAI2, SNCB, PLAUR, PLXND1, PLD3, METRNL, ARHGEF2, CLEC5A, SLC43A2, NEK6,
DVL1, MYO9B, TGFB1, HCN2, SH3GL1, STRN4, BAX, ZNF865, ITGAM, HTT, ZMIZ2, SUPT6H, NDST1, ITGB5, TNS3, ERF, PPARD, VSIG4, CD14, DOT1L, SYMPK, SCAF1, TBC1D2, GNA12, ZC3H7B,
DCTN1, KIAA0930, MAN2B1, PRR12, SYN1, TBC1D9B, ABHD12, CAMTA2, CCR5, LRP1, LASP1, CEND1, MTCH1, PPP6R1, INTS1, FZR1, PPP1R37, INF2, BTBD2, CTXN1, TYROBP, SEMA6B, CAMK1, CLIP2, TREM2,
GNB1, REXO1, NISCH, MMP19, MBD3, PRKAR1B, NACC2, AP1B1, ANKRD24, SNPH, CA11, CSF1R, IQSEC2, CLPTM1, JPH3, CEP170B, C1QA, TMEM184B, ACP5, SELENON, HMOX1, RABL6, LAMP1, SKI, SREBF2,
USF2, GSK3A, PLXNB2, TFE3, FAM20C, ANKRD52, TLE5, AP3D1, TBC1D17, AHRR, ASPNAT, CDC42BPB, SEPTIN9, DLG4, CTSD, MAP3K10, ATP6V0C, TWF2, SIN3B, CABP1, PDE4A, PDXK, ARL8A, PLA2G7
